# GO0042987 amyloid precursor protein catabolic process

Organism: Rattus norvegicus
Source: miEAA, miRWalk GO mature

microRNAs (1):
- rno-miR-7a-5p
